# 16228831-Table3

Organism: Homo sapiens
Source: Harmonizome dataset GeneSigDB Published Gene Signatures
Set type: PubMedID
Association: gene-PubMedID associations by PubMedID of publication reporting gene signature
Measurement: association by data aggregation

Genes (38):
- AGAP5 (ArfGAP with GTPase domain, ankyrin repeat and PH domain 5)
- HNRNPDL (heterogeneous nuclear ribonucleoprotein D like)
- ATP5F1C (ATP synthase F1 subunit gamma)
- ATG4B (autophagy related 4B cysteine peptidase)
- SUCLG1 (succinate-CoA ligase GDP/ADP-forming subunit alpha)
- LAMP1 (lysosome associated membrane protein 1)
- COX5B (cytochrome c oxidase subunit 5B)
- AP5M1 (adaptor related protein complex 5 subunit mu 1)
- CDC37 (cell division cycle 37, HSP90 cochaperone)
- FAS (Fas cell surface death receptor)
- AGRN (agrin)
- DNASE1L3 (deoxyribonuclease 1L3)
- ITM2A (integral membrane protein 2A)
- TYK2 (tyrosine kinase 2)
- ATG5 (autophagy related 5)
- RAB27A (RAB27A, member RAS oncogene family)
- NTRK3 (neurotrophic receptor tyrosine kinase 3)
- LARP1 (La ribonucleoprotein 1, translational regulator)
- CD48 (CD48 molecule)
- NDUFB4 (NADH:ubiquinone oxidoreductase subunit B4)
- PTP4A1 (protein tyrosine phosphatase 4A1)
- HSPA1B (heat shock protein family A (Hsp70) member 1B)
- PLXNB2 (plexin B2)
- ACTR3P2 (ACTR3 pseudogene 2)
- CLIC2 (CLIC family member 2)
- TGM2 (transglutaminase 2)
- NSUN5P1 (NSUN5 pseudogene 1)
- LXN (latexin)
- PIK3CG (phosphatidylinositol-4,5-bisphosphate 3-kinase catalytic subunit gamma)
- SCP2 (sterol carrier protein 2)
- TMEM184B (transmembrane protein 184B)
- ADAM28 (ADAM metallopeptidase domain 28)
- AMPD1 (adenosine monophosphate deaminase 1)
- PTGER2 (prostaglandin E receptor 2)
- VPS16 (VPS16 core subunit of CORVET and HOPS complexes)
- CDC42 (cell division cycle 42)
- CCDC121 (coiled-coil domain containing 121)
- DOCK6 (dedicator of cytokinesis 6)

Study: PMID:16228831
Link: http://genesigdb.org/genesigdb/signaturedetail.jsp?signatureId=16228831-Table3
